negative regulation of catalytic activity
Candidozyma auris, Gene Ontology annotations

Any process that stops or reduces the activity of an enzyme.

Identifier: GO:0043086
Synonyms: down regulation of enzyme activity; down-regulation of enzyme activity; down-regulation of metalloenzyme activity; downregulation of enzyme activity; negative regulation of enzyme activity
Parent terms: is a negative regulation of molecular function; is a regulation of catalytic activity
Aspect: biological process
Evidence codes: IEA electronic annotation

Genes annotated directly: acts upstream of or within, IEA (5):
CJI97_001039, CJI97_004901, CJI97_004804, CJI97_001222, CJI97_004900
